microRNA set: SSRP1
Species: Homo sapiens
Database: miEAA, NPInter mature

microRNAs (23):
- hsa-miR-532-3p
- hsa-miR-18a-3p
- hsa-miR-25-3p
- hsa-miR-657
- hsa-miR-3153
- hsa-miR-874-3p
- hsa-miR-329-3p
- hsa-miR-922
- hsa-miR-208a-3p
- hsa-miR-489-3p
- hsa-miR-193b-3p
- hsa-miR-499a-3p
- hsa-miR-23a-3p
- hsa-miR-362-3p
- hsa-miR-208b-3p
- hsa-miR-1260a
- hsa-miR-1260b
- hsa-miR-23b-3p
- hsa-miR-454-3p
- hsa-miR-500b-5p
- hsa-miR-629-3p
- hsa-miR-4286
- hsa-miR-3189-3p
